Organism: Homo sapiens
Source: ChEA3 tissue library, cervix
Content: genes co-expressed with the factor in samples of this tissue

Co-expressed genes (300):
MYBPC1, SIGLEC17P, PARP4P3, RP4-809F18.1, AC131097.4, FAM238A, HCG22, GRIFIN, RP11-613H2.1, TSSK1B, RP11-231C14.6, MS4A15, PRAC2, AC213203.1, LINC02572, SAA2-SAA4, ENPP7P2, OR52V1P, CRNN, PNOC, FEZF2, RP11-506K19.1, RP11-74M13.5, PFN1P3, RP11-1036E20.7,
PDE4DIPP4, RNF186, CFAP99, AC130709.1, HMGB1P35, YWHAEP7, PGBD4P3, FAM3D, RP11-402G3.5, CYP4F24P, RP11-403P17.5, RP11-369J21.13, OR5BT1P, AC016582.2, AC055876.1, TRGV1, CEACAM20, DSG1, IGKJ2, GUCY2C, PFN1P4, RP11-182J1.14, OR7E101P, PGAM2, SPDYE18,
RP11-206L10.8, GPAA1P1, TMEM191B, C3orf85, RP11-382B18.5, LDC1P, RP11-65B7.2, RP11-166N6.3, IGHE, LINC02881, PFN1P10, RSU1P3, GOLGA8M, PRSS2, CADM3, PRSS51, RAB44, AC144568.4, FIGNL2, RP11-294C11.9, ZNF727, ANTXRLP1, SYT14P1, RNY4P13, RP11-404P21.9,
H3P4, REG3A, GPR79P, RP11-141C7.2, RP11-15B24.3, NRXN1, CTD-2666L21.1, ACSM5P1, RFLNA, H3-7, DEFB109D, MUC22, MRPL35P3, RP11-236F9.2, CCDC196, CTD-2285G11.1, CSPG4P5, NUS1P2, IGKJ1, ITLN2, AC005779.2, LRCOL1, HMGN2P15, BMS1P21, MGAM2,
MUC3A, IDSP1, SMIM10L2A, AC023908.1, ACSM1, SIGLEC6, CTD-2207L17.1, CCDC179, CDR1, AC096579.13, CALML3, FAM90A1, CALCB, MIPEPP3, UBE2Q2P16, RP11-96C23.11, ADAD2, MYCN, ADH1C, PKHD1L1, RP11-885B4.2, RP11-522B15.6, TDH, OR5BK1P, UGT2A3,
FOXD3, AL365273.1, MRPL42P4, RP11-17M15.2, OR5AH1P, RP11-301M17.1, RP5-937E21.8, PLAC9, INHCAP, MUCL3, RP11-508N22.9, AC004381.8, RP11-505K9.4, KRTDAP, RP11-574E24.3, PAH, RAB40AL, RP11-123K3.4, NKX6-2, FXYD6-FXYD2, TRBV27, RP11-266K4.1, PTP4A1P6, CTD-2313N18.7, CRHBP,
DEFB109A, ANKFN1, ZNF705A, HSFY2, CYP4F25P, SSPOP, DEFB109B, ACSM5, RP11-433C9.3, ADH1A, TMC3, NTF3, RBBP4P2, ACR, RP13-33H18.1, RP11-343C2.7, LILRP2, FXYD2, OR2A1, RP11-23J9.7, KRTAP5-2, SCGB2A2, IGKJ3, VWFP1, CH17-385C13.2,
TPBGL, UGT2B7, FAM90A2P, UBE2Q2P6, CFAP47, KRT1, PFN1P8, KCNK4, TBC1D26, PPP1R2P2, UBE2Q2P11, ADAM20P1, SHISA6, AF011889.5, DPYS, FAM86FP, RP11-58C22.1, RTL1, DLGAP2, BP-2171C21.2, RP11-73B2.6, ABCB1, ERICH6, CTD-2547E10.6, GS1-259H13.13,
TMEM238L, PFN1P6, CLDN34, RP11-741G21.1, TTC36, RP11-403I13.9, ADAMTS19, ALDH3B2, TPTE2, RP11-481L19.3, RASA4DP, TUBA3D, STAB2, TAS2R12P, CTC-250P20.2, RP11-848G14.2, HMGN2P35, PDZK1P1, RP11-303G3.6, CTD-2104P17.1, AC007283.4, FMO2, TEX26, RP11-844P9.2, RP11-113C12.4,
RP11-690I21.3, MTTP, IFITM4P, RP11-322N21.2, IGKJ4, WEE2, ERLEC1P1, RPS21P4, SPINK7, FAM91A3P, AC007875.2, RP11-307N16.6, AKAP17BP, RP11-132M7.2, CAPN3, RP1-131F15.2, GCSHP3, CDX1, RP11-986G18.3, PLGLB2, RP13-210D15.4, HMGN2P38, RP11-119J18.1, CTB-16J4.1, GLUD1P2,
FXYD6, THBS4, ACOT6, LCE3D, RP11-478C6.2, RP11-403I13.4, RP11-475I24.9, RP11-294C11.3, RP11-98L12.2, CKS1BP7, ADGRF5, RP11-481L19.2, RP11-1223D19.1, RP11-144C15.1, SRD5A2, RPL13, BMS1P7, ARSL, GPR55, ANKRD62P1, AC244489.1, ENDOU, AC012501.3, SMURF2P1, TRIM26BP,
AC007228.8, AC090958.5, CH17-13I23.3, RP11-81A22.5, PPP1R2P1, GLYATL1P1, AC009120.3, RP11-322E11.6, GPR146, PTCHD3P1, TEX12, CA3, RP3-465N24.5, KIF28P, TSPEAR, RP11-343C2.9, RAB6C-AS1, RP11-848P1.9, TRGV2, AP002884.2, GLUD1P6, C1QTNF9, SMIM10L2B, VPS11, RPSAP41

Transcription factor: FOXS1 (forkhead box S1)
